Set: PMC6308911-mmc1.xlsx-ChEA IR IGH NGH-Unnamed 11 INSR
Species: Homo sapiens
Database: Enrichr library Rummagene kinases
Study: PMC6308911
Set type: gene sets mined from supplementary tables of open-access papers
Resource: https://rummagene.com/

Genes (110):
ABCB5 ACTG2 ACVR2A ADAM33 AGFG2 AKAP9 AKR1B1 ANK3 ANO4 AR ASGR1 AVPR1A BMI1 C7 CD1D CD38 CLEC3B COL12A1 COMMD3-BMI1 CYP19A1 CYP7B1 DAB1 DNASE1L1 DUSP1 DUSP2
DYNC1I1 EEF1A2 ENC1 ENPP4 ENPP5 ETS2 F3 FAM171A2 FMO1 FRAS1 GABRA5 GADD45A GLIS1 GLYCTK GPC1 GRB14 H1-3 HAPLN1 HNRNPA2B1 HTRA4 IER3IP1 IGF1 IGF2BP3 IL17RC IL17RE
IL33R IL6 ISM1 KAZALD1 KCNAB1 KIT KLHL31 LARP6 LEP LIN7A LRRC4C MAF MALT1 NCKAP5 NHLH1 NTN4 OLFML1 OSTN PABPN1 PCMTD2 PDE3A PFKL PLXDC2 RAMP1 RASL11A
RC3H1 RGS20 RNPEP SCN9A SCRN2 SCUBE3 SDK1 SEMA3D SERPINB9 SFRP4 SIPA1L1 SLC7A13 SLC7A2 SLCO4C1 SNRPE SPATA13 STON2 TAFA2 TCF21 TERF1 TGFBR1 TLR3 TMEM165 TMEM168 TNFRSF10A
TNFRSF10B TNFRSF10C TNFRSF10D TRIOBP TSPAN1 UTP20 WDR41 XRCC1 ZDHHC20 ZNF423
